Organism: Rattus norvegicus
Source: Gene Ontology annotations
Aspect: cellular component
Further genes annotated only to more specific terms: 13742
Evidence codes: IDA direct assay; ISS sequence or structural similarity; NAS non-traceable author statement; TAS traceable author statement

Genes annotated directly (15):
- Ces2e (carboxylesterase 2E): located in, IDA PMID:12230550
- Irs1 (insulin receptor substrate 1): located in, ISS
- Ces1e (carboxylesterase 1E): located in, IDA PMID:12230550
- Bnip1 (BCL2 interacting protein 1): located in, ISS
- Pecr (peroxisomal trans-2-enoyl-CoA reductase): located in, ISS PMID:10811639
- Ces2c (carboxylesterase 2C): located in, IDA PMID:12230550
- Ces1f (carboxylesterase 1F): located in, IDA PMID:12230550
- Ces1d (carboxylesterase 1D): located in, IDA PMID:12230550
- Glra1 (glycine receptor, alpha 1): located in, ISS PMID:2155780
- Cyp7a1 (cytochrome P450 family 7 subfamily A member 1): located in, IDA PMID:1694852
- Cyp4a8 (cytochrome P450, family 4, subfamily a, polypeptide 8): located in, TAS PMID:12124379
- Spata18 (spermatogenesis associated 18): located in, ISS
- Ephx1 (epoxide hydrolase 1): located in, IDA PMID:22798687; IDA PMID:9245728; IDA PMID:9854022
- Cyp2c22 (cytochrome P450, family 2, subfamily c, polypeptide 22): located in, NAS PMID:2263625
- Nat8l (N-acetyltransferase 8-like): located in, IDA PMID:18621030

GO term: intracellular membrane-bounded organelle
Organized structure of distinctive morphology and function, bounded by a single or double lipid bilayer membrane and occurring within the cell. Includes the nucleus, mitochondria, plastids, vacuoles, and vesicles. Excludes the plasma membrane.
Identifier: GO:0043231
Synonyms: intracellular membrane-enclosed organelle
Parent terms: is a membrane-bounded organelle; is a intracellular organelle
Child terms with annotated genes: nucleus (9090); mitochondrion (1695); vacuole (729); endoplasmic reticulum (1987); endoplasmic reticulum-Golgi intermediate compartment (113); Golgi apparatus (1392); cis-Golgi network (55); platelet dense tubular network (5); microbody (169); intracellular vesicle (2198); migrasome (7); TMEM240-body (2); omegasome (5)
